Rat bite fever
Homo sapiens, Enrichr library Rare Diseases AutoRIF Gene Lists

Set type: genes associated with a disease
Resource: https://amp.pharm.mssm.edu/geneshot/

Genes (9):
- BAD (BCL2 associated agonist of cell death)
- CALY (calcyon neuron specific vesicular protein)
- CRP (C-reactive protein)
- MAL (mal, T cell differentiation protein (MAL blood group))
- MARCO (macrophage receptor with collagenous structure)
- MARS1 (methionyl-tRNA synthetase 1)
- MBP (myelin basic protein)
- NMS (neuromedin S)
- SLK (STE20 like kinase)
